# FOXD4 (forkhead box D4)

Organism: Homo sapiens
Source: ChEA3 tissue library, brain
Content: genes co-expressed with the factor in samples of this tissue

Co-expressed genes (300):
RP13-266I11.1, HNRNPA1P31, CACYBPP3, FOXD4L1, RPL23AP39, KRT17P4, EEF1A1P21, OLFM5P, FKBP4P7, NUTF2P2, GYG1P1, GYG1P3, BICD1P1, WHR1B, H2BC27P, HMGN1P16, AC012493.1, RP11-666A1.7, MED15P5, LIPC, AC079248.1, LINC01556, KRT16P3, ARL14, RP11-15B24.3,
YWHAZP7, SSTR4, RP11-665C16.8, AC087350.1, ASTL, CXorf58, RP11-613H2.1, NDUFB9P2, RP11-308N19.5, RBMX2P2, STMN4, CTD-2083E4.5, TAB3P1, CTA-298G8.2, RAB28P3, ESR2, GPA33, RP11-861E21.3, RP11-54F2.1, KRTAP5-4, SLC22A12, HNRNPA1P71, C18orf32, SLC45A2, RP11-554D14.3,
OR10AB1P, RP11-77O7.1, MRE11P1, KRT8P30, BTF3P7, AC011290.5, POU5F1P4, FBXO36P1, RP11-367O10.1, TPTE2, MRPL48P1, RP11-166N6.3, CCDC97, C10orf55, PCDHB10, RPSAP70, ELOCP31, RPL23AP19, SDSL, RPL35AP21, RP11-963H1.1, NPM1P32, CTD-2228K2.2, UBXN6, RP11-788M5.3,
AC073264.6, DNAJA1P2, PPP1R1A, NSG1, RP11-100G15.12, CTD-2575K13.6, HTR6, RPL21P126, LA16C-60G3.8, GRK5, RPL23AP59, OPRL1, BEX2, PNMA6A, SCRT2, GCNT1P2, PDF, FBXL13, DHRS13, PRXL2B, AL590763.16, RP13-228J13.10, GPR68, SPRED3, ST3GAL4,
SORD2P, CHRNA4, HMGB3P11, CAP2P1, VPS26AP1, NR2F2, ANXA9, RP11-259P15.1, RPL21P116, TYK2, DASS-23B5.1, ACOT4, GJB5, SIN3B, PPBP, MTND1P23, RP13-347D8.7, PSMD12P1, DNAJB11, ZNF485, PLPPR1, NKAIN1, SLC33A2, STMN2, KRT42P,
GPAA1P2, RP11-134F2.8, ZBTB12, RPRM, TPBGL, GABRA3, MRPL3P1, DNAJC12, RP11-59D5__B.3, YIPF2, BTBD17, RAC1, CBY3, TMEM35A, ENOX1, DMRTC1, OR1F1, ATP6V0C, BANF2, C2CD4C, RP11-63E16.1, RUNDC3B, POP4, GAP43, FASTK,
DNAJC11, DMRTC1B, PCMTD1P7, CLUHP3, FOXD1, ZNF497, RP11-402P6.13, NDUFB1P1, GUCY2D, HSPA8P11, WDTC1, ANKLE2, ZMYND15, GNA14, RP11-350G8.4, OAZ2, PWWP2B, DCLK2, SPATA17, MT-ND6, RP11-583F24.7, IFNA5, MTCO2P22, OR3D1P, RAB5C,
HRAS, RP11-204E4.4, AMY2A, ATP5PDP1, RP11-466J24.1, F12, RP11-113I24.1, CCHCR1, MYADM, ZNF319, MIIP, SLC35A2, RPL23AP83, AFAP1, PNPLA4, IL18R1, UCHL1, NDUFB1, RPS23P6, C1orf122, KBTBD11-OT1, RPL21P18, RP11-321E2.8, BAP1, HDAC7,
CCDC177, MBOAT7, BANF1P3, MAPK12, TOMM40, NOC4L, CRTC2, CD24, GRTP1, PSME2P2, DEXI, MRS2, MARCKSL1, ABC7-42404400C24.1, SLITRK1, NTSR2, PLEKHO1, VAPB, RPL31P56, LYPD3, MTND6P4, LYLDT1, PANO1, DNER, RP11-457D20.2,
MTCO2P12, RP11-43F13.1, CDR2L, NPY4R2, L1CAM, CD2BP2, CASKIN1, CDH10, CLCN1, RP11-22C8.1, RP1-4G17.5, TMEM14A, ITGA4, RP11-51L5.2, MRPL54, MPV17L2, MTCL3, RP3-510O8.3, POP1, RP11-162A23.5, PCSK4, RAC3, NOL4L, MTCO1P22, LRFN3,
CISD1, FOXD4L6, RPL17P22, ABHD12, RPLP2P1, OR8T1P, TCEA1P1, GET4, CHST10, COX6B1P4, SP5, PDPK2P, GPR62, INA, XKR4, Z97634.3, MST1P2, INTS15, HSP90AA2P, MYO1H, CTD-3214H19.16, TBCB, CDC27P3, SSTR1, CALM2P2,
TP53I13, AC005740.3, TMEM205, CFL1, HOXA2, RAB7A, CARS1, SYNGR3, TRMT61A, RUSC1, BOLA3P4, TERF1P1, FAM241B, FO538757.1, GNAZ, DYNLL2, TMEM219, GP1BB, EIF2B1, RTN4IP1, ATP12A, SLC6A3, FGR, RPL23AP37, MYLK2
